Cell type: Naive B cell, Nasopharynx, Nasopharyngeal Cancer
Species: Homo sapiens
Database: CellMarker 2.0
Cell Ontology: CL:0000788
Papers: Dissecting the heterogeneity of the microenvironment in primary and recurrent nasopharyngeal carcinomas using single-cell RNA sequencing. Oncoimmunology 2022 (PMID 35096485)
Tissue: Nasopharynx
Condition: Nasopharyngeal Cancer

Marker genes (3):
- IGHD (immunoglobulin heavy constant delta): experiment (PMID 35096485)
- TCL1A (TCL1 family AKT coactivator A): experiment (PMID 35096485)
- MS4A1 (membrane spanning 4-domains A1): experiment (PMID 35096485)
